Organism: Homo sapiens
Source: DGIdb

Targets (4):
- CACNA1C (calcium voltage-gated channel subunit alpha1 C): blocker; ChEMBL
- CACNA1D (calcium voltage-gated channel subunit alpha1 D): blocker; ChEMBL
- CACNA1F (calcium voltage-gated channel subunit alpha1 F): blocker; ChEMBL
- CACNA1S (calcium voltage-gated channel subunit alpha1 S): blocker; ChEMBL

Compound: AMLODIPINE BENZOATE
